Phenotype: Tibial deviation of the 2nd toe
Species: Homo sapiens
Database: Human Phenotype Ontology gene annotations
Identifier: HP:0100345
Parent terms: is a Deviation of the 2nd toe

Genes with this phenotype in their diseases (1):
- CHSY1 (chondroitin sulfate synthase 1): Temtamy preaxial brachydactyly syndrome (ORPHA:363417, occasional)
